GO term: L-methionine transmembrane transporter activity
Species: Canis lupus familiaris
Database: Gene Ontology annotations
Description: Enables the transfer of L-methionine from one side of a membrane to the other. L-methionine is 2-amino-4-(methylthio)butanoic acid.
Identifier: GO:0015191
Parent terms: is a L-amino acid transmembrane transporter activity; is a methionine transmembrane transporter activity
Aspect: molecular function
Evidence codes: IEA electronic annotation

Genes annotated directly (1):
- SLC43A2 (solute carrier family 43 member 2): enables, IEA
